GOBP_ISOTYPE_SWITCHING_TO_IGA_ISOTYPES
Mus musculus, MSigDB 2026.2.Mm, GO biological process

isotype switching to IgA isotypes

Exact source: GO:0048290

Members (7):
Ccr6, Mlh1, Msh2, Nsd2, Pms2, Tgfb1, Tnfsf13
